Organism: Homo sapiens
Source: Enrichr library Rummagene signatures
Set type: gene sets mined from supplementary tables of open-access papers
Resource: https://rummagene.com/

Labelled up (22):
- CRIP2 (cysteine rich protein 2)
- APP (amyloid beta precursor protein)
- HBD (hemoglobin subunit delta)
- TSPAN6 (tetraspanin 6)
- HBB (hemoglobin subunit beta)
- MMP2 (matrix metallopeptidase 2)
- ARHGAP11A (Rho GTPase activating protein 11A)
- IGFBP5 (insulin like growth factor binding protein 5)
- HPR (haptoglobin-related protein)
- C1RL (complement C1r subcomponent like)
- HP (haptoglobin)
- CPA5 (carboxypeptidase A5)
- ANG (angiogenin)
- EFEMP2 (EGF-like fibulin extracellular matrix protein 2)
- CTSC (cathepsin C)
- A1BG (alpha-1-B glycoprotein)
- CCIN (calicin)
- RBP4 (retinol binding protein 4)
- DNASE2 (deoxyribonuclease 2, lysosomal)
- SAMD15 (sterile alpha motif domain containing 15)
- CIT (citron rho-interacting serine/threonine kinase)
- CFAP68 (cilia and flagella associated protein 68)

Gene set: PMC8284099-Table 1.XLSX-UP-Gene Names
Study: PMC8284099
